autoimmune thrombocytopenic purpura
Rattus norvegicus, Alliance of Genome Resources disease annotations

A primary thrombocytopenia that involves relatively few platelets in blood as a result of autoantibodies.

Identifier: DOID:8924
Synonyms: AITP; Autoimmune Thrombocytopenia; autoimmune thrombocytopenias; autoimmune thrombocytopenic purpuras; idiopathic thrombocytopenic purpura; Idiopathic Thrombocytopenic Purpuras
Parent terms: is a primary thrombocytopenia; is a Thrombocytopenic Purpura
Evidence codes: IEA electronic annotation

Associated genes (27):
- Alb (albumin): marker via orthology, IEA based on ALB (Hsa)
- Cd40 (CD40 molecule): marker via orthology, IEA based on CD40 (Hsa)
- Cd40lg (CD40 ligand): implicated via orthology, IEA based on CD40LG (Hsa)
- Cd86 (CD86 molecule): marker via orthology, IEA based on CD86 (Hsa)
- Dnmt3a (DNA methyltransferase 3 alpha): marker via orthology, IEA based on DNMT3A (Hsa)
- Dnmt3b (DNA methyltransferase 3 beta): marker via orthology, IEA based on DNMT3B (Hsa) | implicated via orthology, IEA based on DNMT3B (Hsa)
- Fas (Fas cell surface death receptor): marker via orthology, IEA based on FAS (Hsa)
- Fcgr2a (Fc gamma receptor 2A): implicated via orthology, IEA based on FCGR2A (Hsa)
- Fcgr2al1 (Fc gamma receptor 2A like 1): implicated via orthology, IEA based on FCGR2A (Hsa)
- Fcgr2b (Fc gamma receptor 2B): implicated via orthology, IEA based on FCGR2B (Hsa)
- Fcgr3a (Fc gamma receptor 3A): implicated via orthology, IEA based on FCGR3A (Hsa)
- Il10 (interleukin 10): implicated via orthology, IEA based on IL10 (Hsa)
- Il18 (interleukin 18): marker via orthology, IEA based on IL18 (Hsa)
- Il1a (interleukin 1 alpha): implicated via orthology, IEA based on IL1A (Hsa)
- Il1rn (interleukin 1 receptor antagonist): implicated via orthology, IEA based on IL1RN (Hsa)
- Il2 (interleukin 2): implicated via orthology, IEA based on IL2 (Hsa)
- Il4 (interleukin 4): implicated via orthology, IEA based on IL4 (Hsa)
- Itgb3 (integrin subunit beta 3): implicated via orthology, IEA based on ITGB3 (Hsa)
- Mir130a (microRNA 130a): marker via orthology, IEA based on MIR130A (Hsa)
- Mir409 (microRNA 409): marker via orthology, IEA based on MIR409 (Hsa)
- Plat (plasminogen activator, tissue type): marker via orthology, IEA based on PLAT (Hsa)
- Ptpn22 (protein tyrosine phosphatase, non-receptor type 22): implicated via orthology, IEA based on PTPN22 (Hsa)
- RT1-B (RT1 class II, locus B): implicated via orthology, IEA based on HLA-DQB1 (Hsa)
- RT1-Bb (RT1 class II, locus Bb): implicated via orthology, IEA based on HLA-DQB1 (Hsa)
- RT1-Db1 (RT1 class II, locus Db1): implicated via orthology, IEA based on HLA-DRB1 (Hsa)
- RT1-Db2 (RT1 class II, locus Db2): implicated via orthology, IEA based on HLA-DRB1 (Hsa)
- Tgfb1 (transforming growth factor, beta 1): marker via orthology, IEA based on TGFB1 (Hsa)
